Organism: Nakaseomyces glabratus CBS 138
Source: Candida Genome Database phenotype annotations

Genes whose perturbation gives this phenotype (1):
- VPS34 (phosphatidylinositol 3-kinase VPS34): null, haploid, classical genetics, cannot grow on high iron PMID:37490387

Further genes annotated to more specific terms (1):
ERG6

Phenotype: utilization of iron source: abnormal
The ability to utilize the specified compound as a source of iron.
Child terms with annotated genes: utilization of iron source: abnormal (iron trichloride) (1)
